Organism: Pseudomonas aeruginosa PAO1
Source: Gene Ontology annotations
Aspect: molecular function
Evidence codes: IBA biological aspect of ancestor; IEA electronic annotation

Genes annotated directly (3):
- leuA (2-isopropylmalate synthase): enables, IEA
- PA3589: enables, IEA
- PA3454 (acyl-CoA thiolase): enables, IEA

Genes annotated directly: enables, IEA; IBA (4):
- PA3925 (acyl-CoA thiolase)
- atoB
- PA2553 (acyl-CoA thiolase)
- PA1736

GO term: acetyl-CoA C-acetyltransferase activity
Catalysis of the reaction: 2 acetyl-CoA = CoA + acetoacetyl-CoA.
Identifier: GO:0003985
Parent terms: is a acetyl-CoA C-acyltransferase activity; is a C-acetyltransferase activity
